GO term: nuclear RNA-directed RNA polymerase complex
Species: Drosophila melanogaster
Database: Gene Ontology annotations
Description: A complex required for RNAi mediated heterochromatin assembly. In S. pombe this contains RNA-directed RNA polymerase, a putative helicase and a protein containing a pap25 associated domain.
Identifier: GO:0031380
Synonyms: RDRC
Parent terms: is a RNA-directed RNA polymerase complex; is a nuclear protein-containing complex
Aspect: cellular component
Evidence codes: IBA biological aspect of ancestor

Genes annotated directly (1):
- CG6204 (uncharacterized protein): part of, IBA
